Curated Gene Ontology annotations of one organism
Evidence codes: ISS sequence or structural similarity

DNA polymerase activity (molecular function, GO:0034061)
- polA (DNA polymerase I, thermostable): enables, ISS

Organism: Thermus filiformis
